negative regulation of isoprenoid metabolic process
Candida albicans SC5314, Gene Ontology annotations

Any process that stops, prevents, or reduces the frequency, rate or extent of the chemical reactions and pathways involving isoprenoid.

Identifier: GO:0045827
Synonyms: down regulation of isoprenoid metabolic process; down-regulation of isoprenoid metabolic process; downregulation of isoprenoid metabolic process; negative regulation of isoprenoid metabolism
Parent terms: is a regulation of isoprenoid metabolic process; is a negative regulation of lipid metabolic process
Regulates: negatively regulates isoprenoid metabolic process
Aspect: biological process
Evidence codes: IMP mutant phenotype

Genes annotated directly (2):
- NRG1 (Nrg1p): acts upstream of or within, IMP PMID:18424510
- TUP1 (chromatin-silencing transcriptional regulator): acts upstream of or within, IMP PMID:18424510
